GO term: oxidoreductase activity, acting on paired donors, with incorporation or reduction of molecular oxygen
Species: Candida parapsilosis CDC317
Database: Gene Ontology annotations
Description: Catalysis of an oxidation-reduction (redox) reaction in which hydrogen or electrons are transferred from each of two donors, and molecular oxygen is reduced or incorporated into a donor.
Identifier: GO:0016705
Parent terms: is a oxidoreductase activity
Child terms with annotated genes: 3-demethoxyubiquinol 3-hydroxylase activity (1); 2-oxoglutarate-dependent dioxygenase activity (4); oxidoreductase activity, acting on paired donors, with incorporation or reduction of molecular oxygen, NAD(P)H as one donor, and incorporation of one atom of oxygen (11); oxidoreductase activity, acting on paired donors, with incorporation or reduction of molecular oxygen, reduced flavin or flavoprotein as one donor, and incorporation of one atom of oxygen (9); oxidoreductase activity, acting on paired donors, with oxidation of a pair of donors resulting in the reduction of molecular oxygen to two molecules of water (6); omega-3 fatty acid desaturase activity (1)
Aspect: molecular function
Evidence codes: IEA electronic annotation

Genes annotated directly: enables, IEA (19):
CPAR2_600870, ALK6, CPAR2_407210, CPAR2_213900, ERG11, CPAR2_302340, CPAR2_204210, CPAR2_203780, CPAR2_800520, CPAR2_800510, CPAR2_500140, COQ6, CPAR2_503950, OFD1, CPAR2_302950, CPAR2_206990, CPAR2_204220, ERG5, DIT2

Further genes annotated to more specific terms (21):
- CPAR2_101360 (uncharacterized protein)
- CPAR2_103140 (flavin-containing monooxygenase)
- CPAR2_103150 (flavin-containing monooxygenase)
- CPAR2_104940 (uncharacterized protein)
- CPAR2_207090 (flavin-containing monooxygenase)
- CPAR2_207100 (flavin-containing monooxygenase)
- CPAR2_207110 (flavin-containing monooxygenase)
- CPAR2_207130 (flavin-containing monooxygenase)
- CPAR2_214150 (uncharacterized protein)
- CPAR2_303330 (putative monooxygenase)
- CPAR2_402210 (histone demethylase)
- CPAR2_807180 (uncharacterized protein)
- DES1 (Des1p)
- ERG3 (C-5 sterol desaturase)
- FAD2 (Fad2p)
- FAD3 (Fad3p)
- MNX1
- MNX2
- OLE1 (stearoyl-CoA 9-desaturase)
- OLE2 (Ole2p)
- SUR2 (sphingosine hydroxylase)
